Compound: Kinome_1067
Species: Homo sapiens
Database: DSigDB
Evidence: kinase inhibitor profiling, Roche panel

Targets (6):
- CDC7 (cell division cycle 7): Ki 0.630957 nM
- CDK1 (cyclin dependent kinase 1): Ki 10.0 nM
- CDK5 (cyclin dependent kinase 5): Ki 12.5893 nM
- CSNK1G1 (casein kinase 1 gamma 1): Ki 12.5893 nM
- CSNK1G2 (casein kinase 1 gamma 2): Ki 3.98107 nM
- CSNK2A1 (casein kinase 2 alpha 1): Ki 6.30957 nM
